RP11-611O2.3
Homo sapiens, miEAA, NPInter mature

microRNAs (21):
- hsa-miR-1271-3p
- hsa-miR-129-5p
- hsa-miR-133b
- hsa-miR-135b-5p
- hsa-miR-182-3p
- hsa-miR-25-3p
- hsa-miR-300
- hsa-miR-340-5p
- hsa-miR-363-5p
- hsa-miR-367-3p
- hsa-miR-375-3p
- hsa-miR-381-3p
- hsa-miR-433-3p
- hsa-miR-489-3p
- hsa-miR-542-3p
- hsa-miR-590-3p
- hsa-miR-758-3p
- hsa-miR-9-5p
- hsa-miR-92a-1-5p
- hsa-miR-92b-3p
- hsa-miR-96-5p
